Transcription factor: CUX1 (cut like homeobox 1)
Species: Homo sapiens
Database: ChEA3 tissue library, breast
Content: genes co-expressed with the factor in samples of this tissue

Co-expressed genes (300):
BCAS3, TBX2, ATP9A, NCOA3, HEATR6, GAN, NRCAM, SIPA1L1, USP32, CACNG4, HIPK1, PSMD6, GDPD3, FBP1, TRIM37, SGF29, APPBP2, ADAT1, HSDL1, TANC2, SULF2, C19orf81, RPS6KB1, DSCAM, ZNF217,
VAPB, ZNF687, TLK2, PRMT6, MED13, SYTL2, RP11-263I1.1, DCAF7, KRT18, LRRC37A16P, SMARCD2, EEF1A2, CBFA2T3, RPL7P14, TRRAP, AC004911.2, RP4-533D7.3, CHD6, PPM1D, RP11-235E17.5, DYNLL2, GRB2, RP11-270B14.1, RWDD2A, TEP1,
HNRNPKP3, ELK1P1, RMND5B, GAPDHP57, PCNPP2, RPL19P1, VN1R6P, RP11-140I16.2, TSEN15P1, OR8B3, GRM8, RP11-168P6.2, RP11-366M4.12, RP11-562A8.1, CTD-2151A2.2, CTBP2P5, AIFM1P1, OR8B10P, UBE3D, OR4U1P, RP11-208C17.4, AC074367.1, RBPJP7, IQSEC3P1, MEP1B,
RP11-235D19.2, SNRPCP6, RP11-552J9.6, CASP1P1, ANKMY1, RP13-177J6.1, RP13-177J6.2, UBE2DNL, EVPLL, RP11-172C16.5, RP11-81A1.3, SEMA4C, USP17L19, STATH, RP11-700E23.3, AC073464.4, OR2W6P, FAM43B, RP11-544A12.5, IZUMO3, SPATA31A5, WWOX, RP11-548K12.9, CROCCP5, LRP4,
SPHAR, MTND4P19, CDCA4P3, RP11-323I15.3, SLC10A3, RP11-434D2.11, RP11-652G5.1, MYO5C, DRP2, RPS27P1, ABHD12, EPS15L1, MTCYBP15, RP11-359H3.4, AC007064.25, CUL4AP1, MTND6P7, NELFCD, N4BP3, RPL23AP84, CNN2P8, MTCYBP27, RP11-375A20.1, IGHV3OR16-15, RP11-170L3.6,
RNF121, OR5B1P, PIGFP3, YBX1P8, BRDTP1, CERS2, RP11-34H11.6, MPST, SLC7A2, H3P44, CASTOR3P, RP11-134G8.2, OR7E145P, CLRN1, ZMYND19P1, TSBP1, BRIP1, TPTE, RHOBTB3, TBC1D3P4, ZNRF1, KRT8, DCLRE1B, SAXO5, WDR70,
KRT80, PRRT3, IKZF4, TRBV6-8, ZDHHC23, UPK2, TUBD1, AC084121.17, RNF223, PIEZO1, CNN2P6, OFD1P6Y, CXXC5, HCN2, RPL7P53, NECAB1, RBPJP2, RP11-382A20.3, RPS3AP39, GTF2IP4, RP11-174O3.4, RXRA, CLDN9, OSR2, LPCAT1,
FKBP4P1, BPTF, PDCL, RP11-638I8.1, ADAMTS19, AKT2, TRIM51HP, CORO2B, MYO1A, OR5B15P, DBNDD1, RP11-498D10.8, THOC7, ZFYVE19, PCDHA11, CCDC170, RP11-84O12.2, PRDM4, RP11-1348G14.7, CMA1, NEDD9, GRK7, LMTK2, SKIC8, ADRA2C,
DTNA, ASS1P5, USP8, CTCF, PRM1, ISOC1, MYH14, VPS33B, SDK1, CDYL2, SPTSSB, KLHL36, TRIQK, AK3P4, STX16, ZNF800, FTSJ3, MAZ, ZSWIM5, FAM120AOS, CCDC85C, SLC9A2, NTF6A, INTS2, DMRTC2,
UGDH, GTF2I, CARINH, DMXL2, AP4B1, LMBR1, LYZL4, GALNS, MTMR4, HSPD1P11, MEPCE, AKT1, CEP15, SIN3A, TAF4, GID8, CSDE1, SH3BP5, OR8B2, TMEM150C, GREB1, ADCY1, DNPEP, TSPAN16, NSUN5,
NRBP1, LLGL2, TMEM64, CDH1, ZNF512B, GNAS, CH17-38B12.4, GNA14, SETDB1, RPL23AP45, EPB41L5, CRTC1, GFRA1, VTI1B, CTC-559E9.12, ALDH5A1, CALCR, PRPF6, TBC1D5, NOC2LP1, DIDO1, IREB2, CELSR2, H2BC20P, RP11-702C7.1,
GAGE12C, GAGE12D, ATXN7, ARNT, RP4-604G5.3, FREM2, RP11-101E19.8, JARID2, ADNP, ZNF592, TBC1D3P3, SIKE1, SPATA2, FOXA1, PCDHA7, PFDN4, RP11-40G16.1, ITGAD, BCAS2, EMP2, CLTC, RP11-159H22.1, NRAS, ZNF572, HMGN1
